Organism: Mus musculus
Source: Enrichr library MGI Mammalian Phenotype 2017
Set type: genes associated with a phenotype

Genes (13):
Abcb11, Abcc3, Atp8b1, Cd4, Scp2, Cyp7a1, Cyp8b1, Hsd17b4, Nr0b2, Nr5a2, Pctp, Slc51a, Tlr4

Set: MP:0004774 abnormal bile salt level
